Transcription factor: ZNF541 (zinc finger protein 541)
Species: Homo sapiens
Database: ChEA3 tissue library, cervix
Content: genes co-expressed with the factor in samples of this tissue

Co-expressed genes (300):
LY75, WDR20, ANXA2P2, TPM3P8, PROM2, ANP32D, RP11-297L17.6, FAT2, THBD, OR52K3P, RP11-489M13.1, CDC42BPG, CD46P1, NANOGP8, SIGLEC12, EIF3LP1, LRRC18, BEND7P1, RP11-420K14.2, RP11-419L20.2, NANOGP7, RP11-32P22.1, GCSHP4, RPL34P3, TTC39DP,
RPS6P21, ELOCP22, RP13-313G19.2, ZNF733P, RP11-323C15.1, ATP5MC1P3, NDUFB4P3, USP12PX, RP11-157D18.2, YWHAQP7, TMSB4XP2, RP11-680H20.1, TRMT112P3, KARS1P3, RPL23AP19, AC005189.6, TDO2, KCNA1, HNRNPA3P2, DEF6, CTD-2062A1.2, RP11-807C20.2, SPINT2, PAK6, RP11-544M22.13,
FCRL4, FXYD3, IPO7P1, EPHA1, CLEC4M, PRSS30P, KLKP1, RYR1, ZFYVE9P2, PTK2B, CAPN1, TCERG1L, CCR3, CD82, AXL, SUSD3, F11R, RP5-1050K3.3, RP11-299H22.3, B3GNT8, MROH7-TTC4, OR10V3P, INAVA, GRHL2, MTND5P24,
FDPSP8, FAM197Y3, CTNND1, C1orf141, SERPINE1, THAP5P1, CYCSP40, KLK8, RPL23AP75, SIPA1L3, BNIP3P1, ITGA3, ARG1, EPHX4, KLK5, CNTNAP3B, RAPGEF5, IKZF2, PCED1CP, TMEM154, EHF, ACP7, FRMD6, NIPAL1, VN1R1,
AC092569.2, TACSTD2, KB-1562D12.2, LAD1, MDFI, RPA4, RASAL1, FUT8, KRT33A, IGSF9, AC074367.1, TTLL2, TSPAN32, HAAO, AC005300.5, SPINT1, KCNS1, DSC3, ESRP1, RP11-641C17.4, RAB19, ZNF185, VWA2, RP11-445P17.5, TPM3P4,
NRG1, ZNF709, SFN, FCHSD2, FAM197Y7, ADAM8, SPATA31C1, C2CD4D, NMNAT2, SDC1, SOX15, KLF7P1, KRT16P6, DDX10P1, GAPDHP54, PSMC1P10, KRT19, SLC12A1, ATP8B1, FGD3, KIAA1217, WTAPP1, NPY6RP, FAM157A, KRT8P25,
WNT10A, PCSK5, HES2, LSR, RP11-44N12.4, ACTN1, GALNT18, ASIC4, GALNT12, KB-1562D12.3, TMEM54, PGLYRP4, CCDC17, SLCO6A1, KRT14, SLC16A2, RP11-615I2.3, LURAP1, HEPHL1, NTF4, CCK, CEL, RPL5P27, TMEM40, FRMD3,
NIBAN1, KLHL2, ATP1A3, GNA15, LCN2, FLI1, AFAP1L2, APLN, TATDN1P1, SMC1B, LRRC77P, STK4, P2RY2, RP4-576H24.2, C6orf132, TP63, ARHGAP19-SLIT1, SH3TC2, RPSA2, RP11-511I11.2, FAM20C, CAB39, RIPK4, MRPL57P7, RPS18P6,
WNT7A, RP11-128B16.5, KRT5, CNTNAP3, ANXA8L1, IRX4, AL590763.16, RP11-83A24.1, BLCAP, HCG4, PPBP, EDARADD, STON2, KATNBL1, PALS1, GRHL3, NECTIN4, ANO9, RP11-5A11.2, OR5P1P, ZFP36L2, ARHGAP40, RAB25, ZDHHC18, RP6-191P20.3,
RP11-440K22.1, ARL11, SYCP2, HMGN1P10, PRR29, PBX4, DEFA3, AP000350.6, BIRC2, MTRF1LP2, FAM111A, FMO9P, MAPK13, ANXA8, CAPN14, KISS1, GBX1, VANGL2, RPS3AP41, CNGA1, EPHB1, TMEM70, RP11-331G2.6, RAP2B, SLC22A11,
TMEM171, KRT32, LHX5, DSG4, PDLIM1P4, SH2B3, IFFO2, AC009961.5, H3-3B, HMGN2P10, PRRG4, GALNT14, HK1, MINAR2, GZF1, B3GNT3, ASB2, RP11-5A11.1, PRKD2, BCL11B, KRT81, CXCR2, GPRC6A, KLF7, OR5P2,
TXLNGY, DUOXA1, CRACDL, TCHHL1, SMTNL1, RP11-811I15.1, EPHX2, RPL12P37, BBOX1, PPP1R18, XDH, NDST1, DYSF, ETS1, TJP2, P2RX1, PRIMA1, RP11-631M6.3, CTAGE8, UBASH3B, SH3RF2, CAV1, SPRR2F, BMP2K, TRPM1
